Organism: Rattus norvegicus
Source: Rat Genome Database disease ontology annotations
Evidence codes: ISO sequence orthology

Genes annotated directly (3):
- Pdcd10 (programmed cell death 10): ISO from ClinVar PMID:25741868
- Krit1 (KRIT1, ankyrin repeat containing): ISO from OMIM; ISO from ClinVar PMID:10508515
- Ptgis (prostaglandin I2 synthase): exacerbates, ISO PMID:26795600

Disease: cerebral cavernous malformation 1
A cerebral cavernous malformation that has material basis in heterozygous mutation in the KRIT1 gene on chromosome 7q21.
Identifier: DOID:0080491
Synonyms: CCM1; cerebral cavernous malformations 1; KRIT1-RELATED CONDITION; KRIT1-RELATED DISORDERS
Parent terms: is a autosomal dominant disease; is a Familial Cerebral Cavernous Malformation
